# 16195754-table2

Organism: Homo sapiens
Source: Harmonizome dataset GeneSigDB Published Gene Signatures
Set type: PubMedID
Association: gene-PubMedID associations by PubMedID of publication reporting gene signature
Measurement: association by data aggregation

Genes (66):
RNF24 GPR4 ANTXR2 F2R DNM2 AGR2 ANKRD22 ASB9 MAP2K6 HIPK2 ADARB1 HLCS H1-0 TCF7L2 FZD4 NOX5 SSPN HMGN2 KCNMB4 SORT1 DUSP6 NPY1R ADAT1 ETV4 CTNNBL1
TCEA3 KCNN4 NEFL SPAG7 HSD17B2 TRIM2 BAG3 AUH BIVM FOXA2 CASP6 HOXB13 LMNB1 DZIP3 NME7 RFC5 PITPNC1 GSTK1 SNTB2 UBE3B PRORP ACOX2 EYA4 MSI2 GPSM2
ALDH7A1 CCNG2 PSD3 PLA2G7 LOXL1 SDC1 SEPTIN6 H4C13 COL13A1 INSIG1 MMP1 PRKAG2 LSM7 ANP32CP DNAH7 ACTR1A

Study: PMID:16195754
Link: http://genesigdb.org/genesigdb/signaturedetail.jsp?signatureId=16195754-table2
